Organism: Candida albicans SC5314
Source: Gene Ontology annotations
Aspect: cellular component
Evidence codes: IDA direct assay

Genes annotated directly (2):
- CDC11 (septin): located in, IDA PMID:17765684
- NAP1 (histone chaperone): located in, IDA PMID:24496790

GO term: hyphal septin ring
A tight ring-shaped structure that forms in the division plane within hyphae of filamentous fungi at sites where a septum will form; composed of septins as well as septin-associated proteins.
Identifier: GO:0032168
Parent terms: is a septin ring
